Set: beta-1,3-galactosyltransferase activity
Species: Homo sapiens
Database: Harmonizome dataset GO Molecular Function Annotations 2015
Description: Catalysis of the transfer of a galactose residue from a donor molecule to an oligosaccharide, forming a beta-1,3-linkage. (Gene Ontology, GO_0048531)
Link: http://amigo.geneontology.org/amigo/term/GO:0048531
Set type: molecular function

Genes (8):
B3GALT2, B3GALT5, B3GAT1, B3GALNT1, B3GALT4, C1GALT1, B3GALT1, B3GALT6
